Organism: Canis lupus familiaris
Source: Gene Ontology annotations
Aspect: molecular function
Evidence codes: IBA biological aspect of ancestor; IEA electronic annotation

Genes annotated directly (3):
- ESR1 (estrogen receptor 1): enables, IBA; IEA
- ESR2 (estrogen receptor 2): enables, IBA; IEA
- TRIM24 (tripartite motif containing 24): enables, IEA

Genes annotated directly: enables, IBA (6):
ESRRA NR6A1 PGR NR3C2 AR NR3C1

GO term: estrogen response element binding
Binding to an estrogen response element (ERE), a conserved sequence found in the promoters of genes whose expression is regulated in response to estrogen.
Identifier: GO:0034056
Synonyms: ERE binding
Parent terms: is a RNA polymerase II cis-regulatory region sequence-specific DNA binding
